GO term: L-arginine catabolic process
Species: Gallus gallus
Database: Gene Ontology annotations
Description: The chemical reactions and pathways resulting in the breakdown of L-arginine.
Identifier: GO:0006527
Synonyms: arginine breakdown; arginine catabolism; arginine degradation
Parent terms: is a arginine metabolic process; is a amino acid catabolic process; is a proteinogenic amino acid catabolic process
Aspect: biological process
Evidence codes: IBA biological aspect of ancestor; IEA electronic annotation

Genes annotated directly (5):
- NOS1 (nitric oxide synthase 1): involved in, IBA
- NOS3 (nitric oxide synthase 3): involved in, IEA
- AGMAT (agmatinase): involved in, IBA
- NOS2 (nitric oxide synthase 2): involved in, IBA; IEA
- F1NKG5: involved in, IEA
